Organism: Homo sapiens
Source: miEAA, miRWalk Organs mature

microRNAs (2):
- hsa-miR-122-5p
- hsa-miR-206

microRNA set: Oligodendroglia
